# MAP4

Organism: Homo sapiens
Source: miEAA, miRTarBase mature

microRNAs (50):
- hsa-miR-6742-5p
- hsa-miR-99a-3p
- hsa-miR-6721-5p
- hsa-miR-6836-5p
- hsa-miR-5693
- hsa-miR-103a-3p
- hsa-miR-6860
- hsa-miR-99b-3p
- hsa-miR-34b-5p
- hsa-miR-6132
- hsa-miR-1207-5p
- hsa-miR-6762-3p
- hsa-miR-551b-3p
- hsa-miR-1827
- hsa-miR-449a
- hsa-miR-34c-5p
- hsa-miR-484
- hsa-miR-6773-3p
- hsa-miR-4446-3p
- hsa-miR-449c-5p
- hsa-miR-92a-3p
- hsa-miR-4447
- hsa-miR-486-3p
- hsa-miR-331-3p
- hsa-miR-6882-3p
- hsa-miR-4763-3p
- hsa-miR-6829-5p
- hsa-miR-100-5p
- hsa-miR-6748-3p
- hsa-let-7b-5p
- hsa-miR-6879-3p
- hsa-miR-339-5p
- hsa-miR-491-5p
- hsa-miR-6796-3p
- hsa-miR-2682-5p
- hsa-miR-34a-5p
- hsa-miR-449b-5p
- hsa-miR-196a-5p
- hsa-miR-4421
- hsa-miR-3151-5p
- hsa-miR-324-3p
- hsa-miR-5699-3p
- hsa-miR-1913
- hsa-miR-16-5p
- hsa-miR-4720-3p
- hsa-miR-23b-3p
- hsa-miR-328-3p
- hsa-miR-6796-5p
- hsa-miR-5587-3p
- hsa-miR-4472
